Organism: Homo sapiens
Source: Rat Genome Database Pathway Ontology annotations
Evidence codes: EXP inferred from experiment

Genes annotated directly: EXP from SMPDB (22):
- HSD17B7 (hydroxysteroid 17-beta dehydrogenase 7)
- GGPS1 (geranylgeranyl diphosphate synthase 1)
- SQLE (squalene epoxidase)
- PMVK (phosphomevalonate kinase)
- EBP (EBP cholestenol delta-isomerase)
- ACAT2 (acetyl-CoA acetyltransferase 2)
- MVD (mevalonate diphosphate decarboxylase)
- IDI1 (isopentenyl-diphosphate delta isomerase 1)
- LSS (lanosterol synthase)
- NSDHL (NAD(P) dependent 3-beta-hydroxysteroid dehydrogenase NSDHL)
- FDFT1 (farnesyl-diphosphate farnesyltransferase 1)
- MVK (mevalonate kinase)
- HMGCS1 (3-hydroxy-3-methylglutaryl-CoA synthase 1)
- SC5D (sterol-C5-desaturase)
- SOAT1 (sterol O-acyltransferase 1)
- LIPA (lipase A, lysosomal acid type)
- CYP51A1 (cytochrome P450 family 51 subfamily A member 1)
- HMGCR (3-hydroxy-3-methylglutaryl-CoA reductase)
- DHCR24 (24-dehydrocholesterol reductase)
- TM7SF2 (transmembrane 7 superfamily member 2)
- MSMO1 (methylsterol monooxygenase 1)
- FDPS (farnesyl diphosphate synthase)

Pathway: congenital hemidysplasia with ichthyosiform erythroderma and limb defects pathway
An X-linked dominant disorder with a range of phenotypes and reduced activities of several enzymes in a number of metabolic pathways.
Identifier: PW:0002439
Synonyms: congenital hemidysplasia with ichthyosiform erythroderma and limb defects disease pathway
Parent terms: is a X-linked genetic disease pathway; is a congenital limb deformities pathway
